Organism: Rattus norvegicus
Source: Gene Ontology annotations
Aspect: biological process
Evidence codes: EXP inferred from experiment; IDA direct assay; IEA electronic annotation; IEP expression pattern; IMP mutant phenotype; ISO sequence orthology

Genes annotated directly (4):
- Cpeb1 (cytoplasmic polyadenylation element binding protein 1): involved in, ISO
- Cpeb2 (cytoplasmic polyadenylation element binding protein 2): involved in, ISO
- Fmr1 (fragile X messenger ribonucleoprotein 1): involved in, IEA
- Mtor (mechanistic target of rapamycin kinase): involved in, EXP (occurs in cerebral cortex) PMID:15525761; IDA (occurs in cerebral cortex) PMID:15525761; IEP (occurs in cerebral cortex) PMID:15525761; IMP (occurs in cerebral cortex) PMID:15525761

Further genes annotated to more specific terms (5):
- Eif4e (eukaryotic translation initiation factor 4E)
- Fxr1 (FMR1 autosomal homolog 1)
- Eif4a3 (eukaryotic translation initiation factor 4A3)
- Cyfip1 (cytoplasmic FMR1 interacting protein 1)
- Fxr2 (FMR1 autosomal homolog 2)

GO term: regulation of translation at synapse, modulating synaptic transmission
Any process that modulates synaptic transmission by regulating translation occurring at the synapse.
Identifier: GO:0099547
Parent terms: is a modulation of chemical synaptic transmission; is a regulation of translation at synapse
Child terms with annotated genes: regulation of translation at presynapse, modulating synaptic transmission (3); regulation of translation at postsynapse, modulating synaptic transmission (4)
